Organism: Homo sapiens
Source: CellMarker 2.0
Tissue: Brain
Condition: Glioma

Marker genes (3):
- CCL2 (C-C motif chemokine ligand 2): experiment (PMID 34267752)
- CD68 (CD68 molecule): experiment (PMID 34267752)
- IL10 (interleukin 10): experiment (PMID 34267752)

Cell type: Tumor‐associated macrophage (TAM), Brain, Glioma
Papers: EVA1C Is a Potential Prognostic Biomarker and Correlated With Immune Infiltration Levels in WHO Grade II/III Glioma. Frontiers in immunology 2021 (PMID 34267752)
